ATP synthesis coupled electron transport
Candida tropicalis MYA-3404, Gene Ontology annotations

The transfer of electrons through a series of electron donors and acceptors, generating energy that is ultimately used for synthesis of ATP.

Identifier: GO:0042773
Parent terms: is a respiratory electron transport chain; part of oxidative phosphorylation
Child terms with annotated genes: mitochondrial ATP synthesis coupled electron transport (7)
Aspect: biological process
Evidence codes: IEA electronic annotation

Genes annotated directly (1):
- CTRG_05824 (uncharacterized protein): acts upstream of or within, IEA

Further genes annotated to more specific terms (7):
QCR9 CTRG_04772 CYC1 QCR7 CTRG_03003 SDH4 ATP3
